Relations of Homo sapiens SETX in curated interaction databases, through Pathway Commons

SETX interacts with ACTL6B (BioGRID) [PMID 33961781]; ADAM7 (BioGRID) [PMID 33961781]; ADGRG2 (HPRD) [PMID 15174051]; ADRA1B (HPRD) [PMID 15174051]; AGA (HPRD) [PMID 15174051]; AGPAT1 (HPRD) [PMID 15174051]; AHSG (HPRD) [PMID 15174051]; ALB (IntAct/BioGRID/HPRD) [PMID 15174051]; AMPD3 (HPRD) [PMID 15174051]; ANKRD10 (BioGRID) [PMID 33961781]; AP1M1 (HPRD) [PMID 15174051]; AP4E1 (HPRD) [PMID 15174051]; APBB1 (IntAct/BioGRID) [PMID 28514442, 33961781]; APOA1 (IntAct/BioGRID/HPRD) [PMID 15174051]; APOA2 (HPRD) [PMID 15174051]; APOA4 (HPRD) [PMID 15174051]; APOC1 (HPRD) [PMID 15174051]; APOC2 (HPRD) [PMID 15174051]; APOC3 (HPRD) [PMID 15174051]; APOE (HPRD) [PMID 15174051]; ARF3 (BioGRID) [PMID 35844135]; ARHGAP1 (IntAct/BioGRID) [PMID 28514442, 33961781]; ARL2BP (BioGRID) [PMID 33961781]; ATM (HPRD) [PMID 15174051]; AURKB (BioGRID) [PMID 31586073].
SETX interacts with B3GAT3 (BioGRID) [PMID 33961781]; BBC3 (HPRD) [PMID 15174051]; BRCA1 (IntAct/BioGRID) [PMID 25184681, 25699710, 29656893, 34112789]; BTNL9 (BioGRID) [PMID 33961781]; C14orf178 (IntAct) [PMID 24244371]; C19orf38 (BioGRID) [PMID 33961781]; C1QA (HPRD) [PMID 15174051]; C1QC (HPRD) [PMID 15174051]; C5AR1 (BioGRID) [PMID 33961781]; CA6 (BioGRID) [PMID 33961781]; CABLES1 (HPRD) [PMID 15174051]; CAMTA1 (HPRD) [PMID 15174051]; CARD8 (BioGRID) [PMID 26186194]; CCL4 (BioGRID) [PMID 33961781]; CCL4L1 (BioGRID) [PMID 33961781]; CCL4L2 (BioGRID) [PMID 33961781]; CD2AP (IntAct/BioGRID) [PMID 28514442, 33961781]; CDC45 (HPRD) [PMID 15174051]; CDC5L (IntAct/BioGRID) [PMID 20467437]; CDCP1 (HPRD) [PMID 15174051]; CDH19 (BioGRID) [PMID 28514442, 33961781]; CDK7 (BioGRID) [PMID 24244371]; CEP44 (HPRD) [PMID 15174051]; CFB (HPRD) [PMID 15174051]; CFD (HPRD) [PMID 15174051].
SETX interacts with CFH (HPRD) [PMID 15174051]; CHD3 (IntAct/BioGRID) [PMID 24244371]; CHKB (HPRD) [PMID 15174051]; CIB2 (BioGRID) [PMID 33961781]; CIB3 (BioGRID) [PMID 33961781]; CIT (BioGRID) [PMID 31586073]; CITED1 (BioGRID) [PMID 33961781]; CLCA2 (HPRD) [PMID 15174051]; CLU (IntAct/BioGRID/HPRD) [PMID 15174051, 26496610]; CNMD (HPRD) [PMID 15174051]; CNOT1 (HPRD) [PMID 15174051]; CNTROB (IntAct/BioGRID) [PMID 26496610]; COMTD1 (IntAct/BioGRID) [PMID 26186194, 28514442, 33961781]; COP1 (BioGRID) [PMID 37689310]; CP (HPRD) [PMID 15174051]; CRB1 (HPRD) [PMID 15174051]; CROT (HPRD) [PMID 15174051]; CST3 (HPRD) [PMID 15174051]; CTSL (HPRD) [PMID 15174051]; CYLD (BioGRID) [PMID 27591049]; DCD (HPRD) [PMID 15174051]; DERL1 (HPRD) [PMID 15174051]; DGKG (HPRD) [PMID 15174051]; DICER1 (HPRD) [PMID 15174051]; DMD (HPRD) [PMID 15174051].
SETX interacts with DNTT (HPRD) [PMID 15174051]; EEF1AKMT3 (BioGRID) [PMID 33961781]; EFNB1 (BioGRID) [PMID 33961781]; EGFR (BioGRID) [PMID 28065597]; EGLN3 (BioGRID) [PMID 26972000]; ESR1 (IntAct/BioGRID) [PMID 31527615]; ESR2 (BioGRID) [PMID 29509190]; EXOSC9 (IntAct/BioGRID) [PMID 24244371]; EZH2 (BioGRID) [PMID 27634302]; F2 (HPRD) [PMID 15174051]; F7 (HPRD) [PMID 15174051]; FAHD2A (BioGRID) [PMID 33961781]; FAM120B (BioGRID) [PMID 29968717]; FAM83C (HPRD) [PMID 15174051]; FAXC (BioGRID) [PMID 33961781]; FGA (HPRD) [PMID 15174051]; FN1 (HPRD) [PMID 15174051]; FZD10 (IntAct/BioGRID) [PMID 28514442, 33961781]; GABBR1 (HPRD) [PMID 15174051]; GADD45A (BioGRID) [PMID 33961781]; GADD45G (BioGRID) [PMID 33961781]; GARIN5B (HPRD) [PMID 15174051]; GCGR (BioGRID) [PMID 33961781]; GCN1 (HPRD) [PMID 15174051]; GFAP (HPRD) [PMID 15174051].
SETX interacts with GJC2 (HPRD) [PMID 15174051]; GPR17 (BioGRID) [PMID 33961781]; GRAP2 (HPRD) [PMID 15174051]; GSN (HPRD) [PMID 15174051]; GYPA (BioGRID) [PMID 33961781]; H3C1 (BioGRID) [PMID 36089195]; H3C10 (BioGRID) [PMID 36089195]; H3C11 (BioGRID) [PMID 36089195]; H3C12 (BioGRID) [PMID 36089195]; H3C2 (BioGRID) [PMID 36089195]; H3C3 (BioGRID) [PMID 36089195]; H3C4 (BioGRID) [PMID 36089195]; H3C6 (BioGRID) [PMID 36089195]; H3C7 (BioGRID) [PMID 36089195]; H3C8 (BioGRID) [PMID 36089195]; H4C1 (BioGRID) [PMID 30804502]; H4C11 (BioGRID) [PMID 30804502]; H4C12 (BioGRID) [PMID 30804502]; H4C13 (BioGRID) [PMID 30804502]; H4C14 (BioGRID) [PMID 30804502]; H4C15 (BioGRID) [PMID 30804502]; H4C16 (BioGRID) [PMID 30804502]; H4C2 (BioGRID) [PMID 30804502]; H4C3 (BioGRID) [PMID 30804502]; H4C4 (BioGRID) [PMID 30804502].
SETX interacts with H4C5 (BioGRID) [PMID 30804502]; H4C6 (BioGRID) [PMID 30804502]; H4C8 (BioGRID) [PMID 30804502]; H4C9 (BioGRID) [PMID 30804502]; HIPK2 (IntAct/BioGRID) [PMID 24244371]; HNRNPCL2 (BioGRID) [PMID 33961781]; HNRNPH1 (IntAct) [PMID 29725819]; HP (HPRD) [PMID 15174051]; HPX (HPRD) [PMID 15174051]; HSF1 (BioGRID) [PMID 36339263]; IFT27 (BioGRID) [PMID 33961781]; IGDCC4 (HPRD) [PMID 15174051]; IGHG1 (HPRD) [PMID 15174051]; IGKC (HPRD) [PMID 15174051]; INF2 (BioGRID) [PMID 33961781]; ISLR (IntAct/BioGRID) [PMID 26186194, 28514442, 33961781]; ITGA2 (HPRD) [PMID 15174051]; ITGB5 (HPRD) [PMID 15174051]; ITIH1 (HPRD) [PMID 15174051]; ITLN1 (BioGRID) [PMID 33961781]; JARID2 (HPRD) [PMID 15174051]; KCNMA1 (HPRD) [PMID 15174051]; KIF14 (BioGRID) [PMID 31586073]; KIF20A (BioGRID) [PMID 31586073]; KIR2DL4 (BioGRID) [PMID 33961781].
SETX interacts with KLK3 (HPRD) [PMID 15174051]; KRT1 (HPRD) [PMID 15174051]; KRT10 (HPRD) [PMID 15174051]; KRT13 (HPRD) [PMID 15174051]; KRT14 (HPRD) [PMID 15174051]; KRT16 (HPRD) [PMID 15174051]; KRT5 (HPRD) [PMID 15174051]; KRT6A (HPRD) [PMID 15174051]; KRT6B (HPRD) [PMID 15174051]; KRT72 (HPRD) [PMID 15174051]; KRT9 (HPRD) [PMID 15174051]; LAT (HPRD) [PMID 15174051]; LCN15 (BioGRID) [PMID 26186194]; LDB3 (HPRD) [PMID 15174051]; LOXL3 (BioGRID) [PMID 33961781]; LURAP1 (BioGRID) [PMID 33961781]; MACF1 (HPRD) [PMID 15174051]; MAD2L1 (BioGRID) [PMID 33961781]; MAPK8IP1 (IntAct/BioGRID) [PMID 28514442, 33961781]; MAU2 (BioGRID) [PMID 31010829]; MEF2A (IntAct/BioGRID) [PMID 25609649]; MIA2 (HPRD) [PMID 15174051]; MLNR (BioGRID) [PMID 33961781]; MLST8 (BioGRID) [PMID 26186194]; MOCOS (HPRD) [PMID 15174051].
SETX interacts with MYC (IntAct/BioGRID) [PMID 21150319, 29467282]; MYL4 (HPRD) [PMID 15174051]; NCOA3 (HPRD) [PMID 15174051]; NEUROG3 (IntAct/BioGRID) [PMID 28514442, 33961781]; NIPBL (BioGRID) [PMID 31010829]; NLRC4 (HPRD) [PMID 15174051]; NLRP1 (HPRD) [PMID 15174051]; NME2P1 (IntAct/BioGRID) [PMID 28514442, 33961781]; NOL4 (BioGRID) [PMID 33961781]; NPHS1 (HPRD) [PMID 15174051]; NPTN (BioGRID) [PMID 33961781]; NSUN5P1 (BioGRID) [PMID 33961781]; NUBP2 (BioGRID) [PMID 33961781]; NUP43 (BioGRID) [PMID 37689310]; OBSL1 (HPRD) [PMID 15174051]; OR2T6 (HPRD) [PMID 15174051]; OR3A2 (HPRD) [PMID 15174051]; OR8D2 (HPRD) [PMID 15174051]; P2RY8 (BioGRID) [PMID 33961781]; PAK1 (IntAct/BioGRID) [PMID 28514442, 33961781]; PAK2 (BioGRID) [PMID 33961781]; PALB2 (HPRD) [PMID 15174051]; PCDH1 (HPRD) [PMID 15174051]; PCED1B (HPRD) [PMID 15174051]; PDE4B (HPRD) [PMID 15174051].
SETX interacts with PDGFRA (BioGRID) [PMID 33961781]; PDZRN4 (HPRD) [PMID 15174051]; PEG3 (HPRD) [PMID 15174051]; PF4V1 (HPRD) [PMID 15174051]; PIAS1 (IntAct/BioGRID) [PMID 24244371]; PIAS4 (BioGRID) [PMID 33961781]; PLA2G4F (HPRD) [PMID 15174051]; PLAG1 (HPRD) [PMID 15174051]; PML (BioGRID) [PMID 34795231]; PNKD (IntAct/BioGRID) [PMID 26186194, 28514442]; PNMA2 (BioGRID) [PMID 33961781]; POLR2A (IntAct/DIP/BioGRID) [PMID 26700805]; POLR2F (IntAct/BioGRID) [PMID 26496610]; POLR2G (IntAct/BioGRID) [PMID 26496610]; POLR3G (HPRD) [PMID 15174051]; POU6F2 (HPRD) [PMID 15174051]; PPBP (HPRD) [PMID 15174051]; PPIB (IntAct/BioGRID) [PMID 30021884]; PPM1M (BioGRID) [PMID 33961781]; PPP4R1L (BioGRID) [PMID 33961781]; PRG4 (HPRD) [PMID 15174051]; PRKN (BioGRID) [PMID 35256949]; PRMT5 (IntAct/DIP) [PMID 26700805]; PRSS3 (HPRD) [PMID 15174051]; PSMD14 (BioGRID) [PMID 30745168].
SETX interacts with PTBP3 (IntAct) [PMID 22575643]; PTEN (BioGRID) [PMID 26561776]; PTGES3 (BioGRID) [PMID 33961781]; PTPN5 (HPRD) [PMID 15174051]; QDPR (HPRD) [PMID 15174051]; QTRT2 (HPRD) [PMID 15174051]; RABEPK (HPRD) [PMID 15174051]; RAF1 (BioGRID) [PMID 36244648]; RANBP2 (HPRD) [PMID 15174051]; RANBP3 (HPRD) [PMID 15174051]; RESF1 (HPRD) [PMID 15174051]; RFXANK (BioGRID) [PMID 33961781]; RIGI (BioGRID) [PMID 32513696]; RLF (HPRD) [PMID 15174051]; RNF123 (BioGRID) [PMID 29676528]; RYR1 (HPRD) [PMID 15174051]; RYR2 (HPRD) [PMID 15174051]; SACS (HPRD) [PMID 15174051]; SAFB2 (HPRD) [PMID 15174051]; SAMD3 (IntAct) [PMID 32814053]; SCAF1 (HPRD) [PMID 15174051]; SCN5A (HPRD) [PMID 15174051]; SEC61B (HPRD) [PMID 15174051]; SEMA6C (HPRD) [PMID 15174051]; SENP3 (BioGRID) [PMID 33961781].
SETX interacts with SERPIND1 (HPRD) [PMID 15174051]; SERPING1 (HPRD) [PMID 15174051]; SERTAD3 (HPRD) [PMID 15174051]; SETMAR (IntAct/BioGRID) [PMID 28514442, 33961781]; SGO2 (HPRD) [PMID 15174051]; SH3BP5 (HPRD) [PMID 15174051]; SIGLECL1 (IntAct/BioGRID) [PMID 28514442, 33961781]; SKAP1 (BioGRID) [PMID 26186194]; SKIC8 (IntAct) [PMID 32814053]; SLA2 (HPRD) [PMID 15174051]; SLC1A5 (HPRD) [PMID 15174051]; SLC25A13 (HPRD) [PMID 15174051]; SLC9A8 (HPRD) [PMID 15174051]; SLFN11 (BioGRID) [PMID 33536335]; SMN1 (IntAct/DIP/BioGRID) [PMID 26700805]; SMN2 (IntAct/DIP/BioGRID) [PMID 26700805]; SNRNP40 (BioGRID) [PMID 37689310]; SNW1 (IntAct) [PMID 20467437]; SORBS3 (HPRD) [PMID 15174051]; SPAST (HPRD) [PMID 15174051]; SPATA31A7 (HPRD) [PMID 15174051]; SPRYD7 (BioGRID) [PMID 33961781]; SQSTM1 (BioGRID) [PMID 33545068]; SSRP1 (BioGRID) [PMID 35271311]; ST13 (HPRD) [PMID 15174051].
SETX interacts with SUMO1 (IntAct/BioGRID) [PMID 16524884, 24244371]; SUMO2 (BioGRID) [PMID 16524884]; SUPT5H (IntAct/BioGRID) [PMID 26496610]; SUZ12 (BioGRID) [PMID 27634302]; SWSAP1 (BioGRID) [PMID 33961781]; TACSTD2 (BioGRID) [PMID 33961781]; TBL1Y (BioGRID) [PMID 33961781]; TDG (IntAct/BioGRID) [PMID 24244371]; TDRD3 (DIP) [PMID 26700805]; TERF2IP (BioGRID) [PMID 34079125]; TF (IntAct/HPRD) [PMID 15174051]; TFPT (BioGRID) [PMID 33961781]; THRAP3 (HPRD) [PMID 15174051]; THTPA (BioGRID) [PMID 33961781]; TIAM1 (HPRD) [PMID 15174051]; TIPARP (BioGRID) [PMID 35439318]; TLK2 (IntAct) [PMID 33323470]; TLN2 (HPRD) [PMID 15174051]; TMEM115 (HPRD) [PMID 15174051]; TNS3 (HPRD) [PMID 15174051]; TOPORS (IntAct/BioGRID) [PMID 24244371]; TP53BP1 (IntAct/BioGRID) [PMID 29656893]; TPST2 (BioGRID) [PMID 33961781]; TRAPPC11 (HPRD) [PMID 15174051]; TREH (HPRD) [PMID 15174051].
SETX interacts with TRIM25 (BioGRID) [PMID 29117863]; TRIM52 (BioGRID) [PMID 33961781]; TSC22D1 (HPRD) [PMID 15174051]; TSG101 (BioGRID) [PMID 33961781]; TTN (HPRD) [PMID 15174051]; TTPAL (HPRD) [PMID 15174051]; TTR (HPRD) [PMID 15174051]; TUBB (BioGRID) [PMID 33961781]; TUBB4B (BioGRID) [PMID 33961781]; TXNDC2 (HPRD) [PMID 15174051]; UBA2 (IntAct/BioGRID) [PMID 24244371]; UBC (IntAct/BioGRID) [PMID 24244371]; UBE2I (IntAct/BioGRID) [PMID 20936779, 24244371]; UBE2T (BioGRID) [PMID 33961781]; UBXN6 (BioGRID) [PMID 33961781]; UPF1 (HPRD) [PMID 15174051]; UPP1 (BioGRID) [PMID 33961781]; USP11 (BioGRID) [PMID 34526504]; USP2 (IntAct) [PMID 32814053]; VIPR2 (IntAct/BioGRID) [PMID 28514442, 33961781]; VIRMA (BioGRID) [PMID 29507755]; VPS28 (IntAct/BioGRID) [PMID 28514442, 33961781]; VWA5A (IntAct/BioGRID) [PMID 28514442, 33961781]; WDR82 (BioGRID) [PMID 37689310]; WWP2 (BioGRID) [PMID 31048545].
SETX interacts with XRN2 (DIP) [PMID 26700805]; YWHAH (IntAct/BioGRID) [PMID 36931259]; ZBTB33 (HPRD) [PMID 15174051]; ZMYM2 (BioGRID) [PMID 32891193]; ZNF232 (HPRD) [PMID 15174051]; ZNF292 (HPRD) [PMID 15174051]; ZNRD2 (BioGRID) [PMID 33961781]; ZRANB1 (BioGRID) [PMID 35944360].